# water homeostasis (GO:0030104)

Organism: Caenorhabditis elegans
Source: WormEnrichr library GO Biological Process AutoRIF
Set type: genes linked to the term through PubMed papers that mention both

Genes (26):
- aqp-8 (Aquaporin-9)
- atgl-1 (PNPLA domain-containing protein;Patatin-like phospholipase domain-containing protein atgl-1)
- ceh-6 (Homeobox protein ceh-6)
- ctl-3 (Catalase)
- daf-16 (Forkhead box protein O)
- daf-2 (Insulin-like receptor subunit beta;Protein kinase domain-containing protein;receptor protein-tyrosine kinase)
- egl-15 (Myoblast growth factor receptor egl-15;receptor protein-tyrosine kinase)
- egl-17 (uncharacterized protein)
- erm-1 (Moesin/ezrin/radixin homolog 1)
- fasn-1 (Fatty acid synthase)
- gck-3 (Germinal center kinase 3)
- hmit-1.1 (Proton myo-inositol cotransporter hmit-1.1)
- hmit-1.2 (Proton myo-inositol cotransporter hmit-1.2)
- hmit-1.3 (Proton myo-inositol cotransporter hmit-1.3)
- hsf-1 (Heat shock transcription factor hsf-1)
- hsp-1 (Heat shock protein hsp-1)
- hsp-70 (Heat shock protein 70)
- ifb-1 (Intermediate filament protein ifb-1)
- let-756 (Protein let-756)
- nhr-31 (Nuclear hormone receptor family member nhr-31)
- nhr-49 (NR LBD domain-containing protein;Nuclear hormone receptor family member nhr-49)
- nlp-29 (QWGYGGY-amide)
- pros-1 (Homeobox protein prospero homolog 1)
- rme-2 (EGF-like domain-containing protein)
- vha-19 (V-type proton ATPase subunit S1)
- vha-20 (Renin receptor-like C-terminal transmembrane spanning segment domain-containing protein)
